Gene set: THYROID GLAND
Species: Homo sapiens
Database: Enrichr library TISSUES Experimental 2025
Set type: genes or proteins expressed in a tissue or cell type
Resource: https://tissues.jensenlab.org/Search

Genes (1989):
AAAS, AAGAB, ABCA12, ABCB5, ABCB8, ABCC2, ABCD4, ABCG8, ABHD12B, ABHD17A, ABHD2, ABI2, ABRA, ABTB3, ACAD10, ACAD11, ACBD6, ACHE, ACO2, ACOT6, ACOT9, ACSF2, ACSL4, ACSM4, ACSS3,
ACTR10, ACTR1B, ADAD1, ADAM29, ADAM9, ADAMTS20, ADAMTSL5, ADGRE3, ADGRG4, ADGRG5, ADIG, ADPRS, AFAP1L2, AFF1, AFF2, AGA, AGAP2, AGMO, AGPAT1, AHCY, AIFM1, AIG1, AIM2, AIMP2, AJAP1,
AK3, AKR1B1, AKR1C4, AKT2, ALDH5A1, ALDH9A1, ALG12, ALG14, ALG8, ALG9, ALKBH5, ALLC, ALOXE3, ALYREF, AMDHD1, AMY2B, AMZ1, ANAPC16, ANGPTL1, ANKH, ANKLE2, ANKMY2, ANKRD12, ANKRD33B, ANKRD34C,
ANO1, ANO10, ANTXR1, AP1G1, AP1M2, AP2S1, AP3D1, AP3M1, APH1A, APH1B, APLP2, APMAP, APOBEC3A_B, APOBEC3C, APOD, APOL5, APPBP2, APPL2, APTX, AQP11, AQP6, ARAF, ARAP1, AREL1, ARF4,
ARFGAP2, ARG2, ARHGAP12, ARHGAP40, ARHGEF28, ARHGEF3, ARHGEF33, ARIH1, ARIH2, ARL11, ARL14EP, ARL15, ARL16, ARL2, ARL4A, ARL5A, ARL6IP4, ARMC1, ARMC10, ARPC1A, ARRDC2, ARRDC3, ARRDC4, ARSD, ARV1,
ASAH1, ASB5, ASCC2, ASF1A, ASPM, ASTL, ASTN2, ATF6, ATF7, ATG4B, ATIC, ATL2, ATL3, ATM, ATOH8, ATP11A, ATP5F1A, ATP5F1C, ATP5F1D, ATP5IF1, ATP5MC1, ATP5ME, ATP5MF, ATP5MJ, ATP5MK,
ATP5PD, ATP6V0C, ATP6V0E1, ATP6V0E2, ATP6V1C1, ATP7B, ATP9B, ATPAF2, AUP1, AURKC, AVPR2, B3GNT9, B9D1, BACE2, BARHL1, BARHL2, BBS4, BBS9, BCCIP, BCL2L2, BDH1, BDKRB1, BEND4, BEND7, BEST3,
BET1, BET1L, BEX5, BFAR, BHLHA9, BHLHE23, BHLHE41, BICC1, BIN3, BIRC7, BLM, BLOC1S2, BMP2, BMP3, BMP8A, BMPER, BMPR2, BORCS7, BPIFB6, BRCA2, BRD2, BRPF3, BUB1, C1GALT1, C1GALT1C1,
C1QTNF2, C2CD4B, CA2, CABLES1, CACNA1C, CACNA1E, CACNA2D1, CACNG1, CADM2, CADPS, CALCB, CALCR, CALHM3, CALHM6, CALR, CAMTA2, CARD14, CASP5, CASR, CASTOR2, CATSPERB, CAV2, CAV3, CBLL1, CBR3,
CBY1, CCDC12, CCDC141, CCDC15, CCDC150, CCDC160, CCDC172, CCDC182, CCDC27, CCDC32, CCDC50, CCDC70, CCDC88B, CCDC92, CCDC93, CCDC9B, CCL28, CCNB1IP1, CCND3, CCNK, CCNT2, CCR9, CCT3, CCT7, CD200,
CD244, CD300A, CD300LD, CD59, CD68, CD82, CDC42SE1, CDC73, CDCA7, CDH12, CDHR4, CDIPT, CDK13, CDK16, CDK5RAP1, CDK9, CDT1, CEACAM4, CELSR3, CENPE, CENPI, CENPT, CEPT1, CERK, CERT1,
CES1, CES2, CES5A, CGNL1, CHCHD2, CHCHD6, CHD4, CHD6, CHGA, CHMP2A, CHN1, CHODL, CHRAC1, CHRNA10, CHRNA4, CHST8, CIAO1, CINP, CIRBP, CISD2, CITED4, CKAP4, CKLF, CKM, CLASP2,
CLCC1, CLDN12, CLIC1, CLIC3, CLN3, CLN6, CLPSL2, CLVS2, CMC1, CMKLR2, CMTM2, CMTM4, CNBD2, CNOT11, CNOT12, CNTD1, CNTF, CNTN6, COA5, COA6, COG2, COG3, COL10A1, COL20A1, COL4A3,
COL8A1, COMMD1, COMMD6, COMT, COPG2, COPRS, COPS7B, COQ6, COQ7, COQ9, CORO1C, CORO6, COX16, COX4I1, COX5A, COX5B, COX6A1, COX6C, COX7A1, COX7A2, COXFA4, COXFA4L2, CPM, CPQ, CPSF1,
CPSF2, CPSF4L, CPSF6, CPXM1, CRABP1, CREB1, CREBBP, CREBRF, CREG1, CRELD2, CRH, CRHR2, CRLS1, CRTAM, CRTC2, CRYBG3, CS, CSF2RB, CSGALNACT1, CSNK2B, CST9, CSTF1, CTC1, CTDSP1, CTNNA3,
CTNNAL1, CTSL, CTSV, CTXN1, CWC22, CYB561A3, CYBA, CYFIP1, CYP2W1, CYP4V2, CYP4Z1, CYRIA, CYSTM1, D2HGDH, DAAM1, DACH2, DACT2, DAD1, DAPK2, DBNDD2, DBNL, DBX1, DCAF10, DCAF11, DCAF12,
DCAF17, DCAF8L1, DCC, DCDC2C, DCHS2, DCN, DCTN3, DDAH2, DDIAS, DDIT4L, DDO, DDR1, DDX23, DDX39B, DEAF1, DEDD, DEFB115, DEFB116, DEFB121, DEFB131A, DENND3, DEPDC7, DERL1, DES, DGKI,
DHRS3, DHRS7, DHRS7B, DHRS9, DHX15, DHX38, DISP3, DKK4, DLX2, DMAC2L, DMTF1, DNA2, DNAH10, DNAJB11, DNAJB14, DNAJC11, DNAJC13, DNAJC15, DNAJC3, DNAJC7, DNALI1, DNASE1L1, DNM1L, DNM2, DOCK6,
DPAGT1, DPF2, DPH6, DPP6, DPPA2, DPT, DPYSL4, DQX1, DRC7, DRD1, DRICH1, DROSHA, DSCC1, DTWD1, DTX3, DUS1L, DUSP11, DUSP13A, DYM, DYNLL1, DYNLL2, DYNLT1, EBF4, ECHS1, EDAR,
EEF1D, EEF2, EFCAB10, EFCAB11, EFCAB12, EFCAB3, EFHC1, EFHD2, EFNA2, EHMT1, EIF1, EIF1B, EIF2S3B, EIF4A2, EIF4A3, EIF4E3, EIF4EBP3, ELAPOR1, ELOB, ELOVL7, ELP2, EMB, EMC9, EME1, EML3,
EMX1, EN1, ENAH, ENDOD1, ENHO, ENO1, ENPP1, ENSA, ENTHD1, ENTPD4, ENTPD8, EPB41, EPB41L5, EPC1, EPC2, EPHX1, EPHX3, EPM2AIP1, EPOR, EPS8L2, ERAL1, ERCC3, ERFE, ERGIC2, ERMARD,
ERN2, ERP29, ESM1, ESPL1, ESRP2, ETFDH, ETFRF1, ETS1, ETV1, ETV5, EVX2, EXOSC10, EXT2, EXTL1, EYA2, F13A1, FAM117A, FAM120AOS, FAM162A, FAM174B, FAM186A, FAM204A, FAM216B, FAM221B, FAM50A,
FAM78B, FAM9B, FAN1, FARSA, FASTKD2, FASTKD4, FBL, FBRSL1, FBXL2, FBXL5, FBXO22, FBXO25, FBXO32, FCGBP, FCRL3, FEM1B, FFAR4, FGF3, FGF5, FGF9, FGFBP2, FGFR1OP2, FGGY, FGL1, FHIP1A,
FIBIN, FIGN, FIS1, FITM1, FJX1, FKBP10, FKBP11, FKBP1C, FKBP3, FKBP5, FLT3, FMO3, FMOD, FN3KRP, FNDC4, FNIP1, FOCAD, FOS, FOXD3, FOXE1, FOXP4, FOXS1, FRK, FRS2, FSD2,
FST, FTL, FUS, FYTTD1, G6PC1, GABARAP, GABRA2, GABRA3, GABRA4, GAL3ST4, GALNT12, GALNT8, GALT, GANAB, GARIN5B, GARIN6, GARRE1, GATA4, GBA1, GBA2, GCSAML, GCSH, GGA3, GIMAP1-GIMAP5, GINM1,
GINS1, GIT2, GJA4, GJC3, GJD4, GLB1L2, GLI2, GLO1, GLRX5, GLT6D1, GLT8D2, GLYR1, GMDS, GMPPB, GNB1L, GNB2, GNL2, GOLGA7B, GOLIM4, GOLPH3L, GPAA1, GPALPP1, GPATCH4, GPATCH8, GPCPD1,
GPR137, GPR137B, GPR137C, GPR139, GPR173, GPR19, GPR3, GPR31, GPRASP2, GPS2, GRHPR, GRIK1, GRM5, GRPEL1, GSG1L, GSR, GSTK1, GTF2A1, GTF2B, GTF2H2, GTF2H2C, GTF2I, GTF2IRD1, GTF2IRD2B, GTF3C3,
GTF3C5, GTF3C6, GTPBP2, GUCD1, GYG1, H1-0, H1-1, H1-3, H1-4, H2AC1, H2AC11, H2AC12, H2AC14, H2AC20, H2AC21, H2AC7, H3-4, H3C13, H3C7, HACD3, HAL, HAO2, HARS1, HAX1, HCAR2,
HCRT, HDAC11, HDDC3, HDGF, HDHD2, HEATR9, HECW1, HEMK1, HEXB, HHATL, HHEX, HHIP, HIBADH, HIGD2A, HINFP, HINT2, HLA-A, HLA-B, HLA-C, HLA-DQA1, HLA-DRB1, HLA-DRB3, HLA-DRB5, HLA-E, HLF,
HMG20B, HMGB1, HMGCR, HMGN2, HMGN5, HMX2, HNF4G, HNRNPA2B1, HNRNPA3, HNRNPAB, HNRNPH2, HNRNPLL, HNRNPM, HOXA4, HOXA6, HOXA9, HOXB9, HOXC5, HOXC8, HSD17B10, HSD17B12, HSDL1, HSF1, HSFX2, HSP90AA1,
HSP90B1, HSPA1A, HSPA1B, HSPA5, HTN3, HTR1D, HTR4, HTRA1, IAH1, IDH3A, IER2, IFI27L2, IFITM2, IFNB1, IFT122, IFT140, IFT20, IFT22, IFT27, IFT38, IFT52, IGFALS, IGFBP7, IGSF3, IL13RA1,
IL18R1, IL1RAPL1, IL23A, IL5RA, ILF2, IMPDH2, INHBA, INO80B, INO80E, INPP5K, INSIG2, INSRR, INTS1, INTS10, INTS12, INTS8, IPO11, IRF2, IRF2BP2, IRF6, IRS4, IRX6, ISG20L2, ISOC2, ITGAV,
ITGB8, ITIH3, ITM2C, ITPRID1, IYD, IZUMO3, JAGN1, JCHAIN, JKAMP, JMJD8, JPH3, JTB, KANK4, KANSL2, KARS1, KASH5, KAT5, KCNA10, KCNG1, KCNG2, KCNIP3, KCNJ10, KCNJ16, KCNJ2, KCNJ6,
KCNMB1, KCTD2, KDM1A, KDM4C, KDM4E, KEL, KHDC3L, KHNYN, KIAA0319, KIAA1217, KIAA1549, KIAA2013, KIF14, KIF21B, KIF23, KIF25, KLC4, KLF13, KLF3, KLHL13, KLHL27, KLHL34, KLHL36, KLHL5, KLHL6,
KLK10, KLKB1, KMT2C, KMT2E, KMT5A, KNSTRN, KPNA7, KRT37, KRT38, KRT40, KRT6A, KRT7, KRT86, KRTAP21-3, KRTAP23-1, KRTAP24-1, KRTAP8-1, KRTCAP2, KSR1, KTN1, KXD1, LAMP1, LAMTOR1, LAMTOR2, LAMTOR4,
LAMTOR5, LANCL3, LARP6, LCN12, LCOR, LCT, LDHAL6A, LDOC1, LENEP, LEPROTL1, LETMD1, LGALS3, LGI1, LHFPL3, LHFPL6, LHPP, LHX1, LHX6, LIFR, LIN28A, LIPK, LKAAEAR1, LLPH, LMAN1, LMNA,
LOC100288966, LOC102723553, LOC102724023, LOC102724560, LOC400499, LPCAT2, LRBA, LRFN2, LRIT2, LRIT3, LRP10, LRP11, LRRC15, LRRC31, LRRC3B, LRRC47, LRRC52, LRRC55, LRRC73, LRRC75B, LRTM1, LSM14B, LSM8, LSMEM1, LTB4R2,
LTBR, LUC7L, LY6E, LYPLA2, LYPLAL1, LYSMD3, LYZ, LZTS2, MACO1, MAFB, MAGEB17, MAGED1, MAN1B1, MANBAL, MANF, MAP3K1, MAP4K4, MAP7D2, MARCHF10, MARCHF2, MARCHF5, MARK2, MATK, MBD5, MCCC2,
MCCD1, MCF2, MCFD2, MCHR1, MCIDAS, MCM3AP, MCRIP1, MCRS1, MDH2, MDM2, MED11, MED14, MED24, MED25, MELK, MEOX1, METTL23, METTL25B, MFAP4, MFSD11, MFSD6, MGMT, MGP, MICOS10, MIF4GD,
MKKS, MKLN1, MLF2, MLH3, MLLT10, MMRN1, MN1, MOAP1, MOK, MORC3, MORF4L2, MORN2, MORN5, MOV10, MPC2, MPP7, MPPE1, MRAP, MRAS, MRFAP1, MRGPRD, MRNIP, MROH9, MRPL10, MRPL21,
MRPL23, MRPL34, MRPL36, MRPL39, MRPL40, MRPL42, MRPL43, MRPL44, MRPL51, MRPL52, MRPL55, MRPS21, MRPS22, MRPS30, MRRF, MS4A6A, MSH4, MSI1, MSL1, MSL2, MSRB3, MSX1, MSX2, MT1G, MT1X,
MT2A, MTA2, MTCH1, MTFR1, MTFR1L, MTIF3, MTMR12, MTRES1, MUC15, MXD4, MYB, MYCBP, MYF5, MYL1, MYL6, MYL6B, MYO1A, MYO1H, MYO3B, MYO5B, MYOG, N4BP1, N4BP3, NAA35, NAA38,
NAALAD2, NAB1, NACA, NADK2, NARS1, NARS2, NAXE, NBPF15, NCAPH2, NCOA5, NDFIP1, NDST3, NDUFA11, NDUFA12, NDUFA13, NDUFA3, NDUFA5, NDUFA8, NDUFAF2, NDUFAF4, NDUFAF6, NDUFB1, NDUFB10, NDUFB11, NDUFB6,
NDUFC1, NDUFS5, NDUFV2, NECAP1, NELFCD, NEMF, NEUROD4, NEUROG2, NF1, NFIX, NFX1, NGDN, NHSL3, NINJ1, NIPAL3, NIPBL, NKPD1, NKX2-1, NKX3-2, NKX6-3, NLK, NLRP12, NLRP13, NLRP7, NMD3,
NME2, NME4, NME6, NMRAL1, NNT, NOB1, NOBOX, NOP14, NOP58, NOX4, NPIPA2, NPIPA5, NPIPA8, NPIPA9, NPM1, NPM2, NPNT, NPS, NPSR1, NPTN, NPY2R, NPY5R, NR1H2, NR2C1, NR5A2,
NRIP3, NRSN1, NSD1, NSMCE2, NT5DC1, NT5DC2, NTMT1, NTMT2, NTRK2, NUDC, NUDT14, NUDT21, NUDT5, NUMB, NUP160, NUP210L, NUP37, NUP98, NWD1, NXNL2, OCIAD1, OCIAD2, OCRL, ODAD1, ODR4,
OIP5, OLFM2, OR10Q1, OR13C3, OR14K1, OR2AK2, OR2D3, OR2M4, OR4C3, OR4K1, OR4X2, OR51T1, OR52I2, OR7C2, OR8S1, OR8U3, ORMDL1, ORMDL2, ORMDL3, OSBPL3, OSTC, OSTM1, OTOP1, OTOP3, OTOS,
OTP, OTUB1, OTUD7A, OVCH1, OVOL3, OXER1, OXSR1, P2RX2, P2RY4, P4HB, P4HTM, PABIR2, PABPC1L, PACSIN2, PADI3, PAICS, PALLD, PALS1, PARP3, PARP6, PAX9, PAXX, PCBP3, PCCA, PCDH8,
PCDHA4, PCDHA6, PCDHB1, PCDHB11, PCDHB12, PCGF2, PCGF5, PCIF1, PCSK1, PCSK6, PCSK7, PCYT1A, PCYT1B, PDCD1LG2, PDCD2, PDCD6IP, PDE3B, PDE4DIP, PDGFRL, PDIK1L, PDK4, PDS5B, PDSS2, PDZD11, PDZD9,
PDZRN3, PDZRN4, PEAK3, PEBP4, PECR, PEF1, PEX13, PEX5, PFDN1, PFKM, PFN3, PGAM4, PGBD1, PHACTR3, PHAX, PHC3, PHEX, PHF12, PHF14, PHF2, PHF5A, PHKG2, PHLDA2, PIAS2, PIAS3,
PIF1, PIGF, PIGQ, PIP5K1B, PIWIL3, PKNOX2, PLA2G10, PLA2G5, PLAAT2, PLAAT5, PLCB4, PLEKHA1, PLK2, PLK4, PLK5, PLP1, PLPP1, PLPP5, PLRG1, PLXNA3, PMFBP1, PNKP, PNLIPRP3, PNPLA2, PNPLA4,
PNPLA8, PODNL1, POFUT1, POGZ, POLD4, POLE4, POLK, POLR2F, POLR2L, POMP, POT1, POTEB3, POTEC, POTEG, POTEH, PPA2, PPEF1, PPEF2, PPFIBP2, PPIE, PPIL1, PPIL2, PPP1R15B, PPP1R21, PPP1R8,
PPP2R1A, PPT1, PPWD1, PRAG1, PRAME, PRDM14, PRDM2, PRDM8, PREB, PRG2, PRH2, PRKAA1, PRKAB1, PRKACG, PRKRIP1, PRLR, PRMT7, PRMT8, PROKR1, PROKR2, PRP4K, PRPF39, PRR13, PRR33, PRRG3,
PRSS16, PRSS55, PSMA6, PSMB6, PSMB7, PSME2, PSME3, PSME4, PSMG2, PSPC1, PTAR1, PTBP3, PTCD3, PTCH2, PTGR2, PTMS, PTPN21, PTPN22, PTPRB, PTPRG, PTTG1IP, PURG, PVALB, PVRIG, PXT1,
QRFPR, RAB12, RAB24, RAB36, RAB41, RAB4B, RAB5B, RAB5IF, RAB8B, RABGAP1, RABGGTA, RAD21, RAD9B, RAET1E, RAI2, RALGAPA2, RALGPS1, RAMP2, RAMP3, RAN, RAP1A, RAP1B, RASGRP3, RB1CC1, RBBP7,
RBBP9, RBFOX1, RBM39, RBP7, RCC2, RCOR3, RDH14, REPIN1, RETSAT, RFPL4A, RFPL4AL1, RFT1, RGS1, RHBDF1, RHBDL1, RHOB, RHOBTB2, RHOBTB3, RHOG, RIC3, RIIAD1, RIMKLB, RING1, RLN3, RMDN1,
RMND5B, RMP64, RNASE11, RNASE9, RNASEK, RND2, RNF121, RNF14, RNF146, RNF148, RNF149, RNF17, RNF185, RNF19A, RNF20, RNF213, RNF214, RNF222, RNF34, RNLS, RNMT, RNPC3, RNPS1, ROMO1, ROPN1B,
RORC, RPAP3, RPL10L, RPL14, RPL18A, RPL23, RPL23A, RPL27, RPL31, RPL35A, RPL36AL, RPL37, RPL37A, RPL39, RPL5, RPL7L1, RPN1, RPN2, RPP21, RPRD1A, RPRD1B, RPS11, RPS14, RPS18, RPS19,
RPS24, RPS6KB2, RPS7, RRAGA, RRAGB, RRN3, RRP36, RSPH10B, RSPH14, RSRC1, RSRP1, RTF2, RTL4, RTN4, RTN4R, RTP2, RTP3, RTP4, RTP5, RUVBL2, RXRG, RYR3, S100A10, S100A13, S100A9,
S100Z, S1PR1, S1PR4, SAC3D1, SACS, SAMD7, SARAF, SAT2, SAXO1, SAXO5, SCARB2, SCGB2B2, SCMH1, SCN1A, SCN9A, SCNN1D, SCOC, SCPEP1, SCRN3, SDAD1, SDHAF2, SDSL, SEC11A, SEC11C, SEC22C,
SEC24D, SEC62, SELENBP1, SELENOH, SELENOM, SELENOW, SEM1, SEMA3D, SEMA4B, SENP7, SEPHS1, SERF1A, SERF2, SERINC2, SERPINB1, SERTAD3, SET, SETMAR, SF3B2, SF3B6, SFTPA2, SFXN4, SGCD, SGCE, SGMS2,
SGO1, SGPP2, SGSH, SGSM1, SGSM3, SGTA, SH2B1, SH2D4B, SH3RF1, SHISA2, SHISA6, SHMT1, SHROOM2, SIAE, SIAH1, SIGLEC8, SIGLECL1, SIM2, SIN3A, SIVA1, SIX1, SKIL, SLAIN2, SLC10A1, SLC10A3,
SLC15A5, SLC16A14, SLC16A2, SLC17A2, SLC17A4, SLC22A24, SLC22A3, SLC25A12, SLC25A27, SLC25A28, SLC25A37, SLC25A39, SLC25A46, SLC26A7, SLC27A3, SLC27A4, SLC30A2, SLC33A1, SLC35A1, SLC35F4, SLC35F6, SLC35H1, SLC38A10, SLC39A9, SLC41A1,
SLC44A1, SLC44A2, SLC4A5, SLC51B, SLC52A1, SLC66A3, SLC71A1, SLC7A6, SLC8A1, SLCO3A1, SLITRK6, SMAD9, SMAP1, SMARCAD1, SMARCD2, SMIM14, SMIM15, SMIM20, SMN2, SMNDC1, SMOC2, SMPD1, SMR3B, SMTNL1, SMUG1,
SMYD3, SNAPC3, SNRNP35, SNRNP40, SNRPD3, SNRPN, SNTB1, SNURF, SNX13, SNX22, SNX8, SNX9, SOCS1, SORBS3, SORD, SORT1, SOWAHA, SPA17, SPATA31D1, SPCS2, SPDYC, SPEF1, SPG7, SPIDR, SPOUT1,
SPPL3, SPRED2, SPRY3, SPX, SRBD1, SRGN, SRP14, SRPX2, SRRM2, SRRM3, SRSF1, SRSF11, SRSF9, SSC5D, SSMEM1, SSNA1, SSR2, SSR3, ST3GAL3, ST6GALNAC1, STAM, STAM2, STARD3, STARD6, STATH,
STAU1, STAU2, STEAP4, STK33, STMN4, STRN3, STRN4, STX18, STX7, SUCLG1, SUOX, SUPT20H, SURF4, SWI5, SYCP2L, SYMPK, SYNRG, SYPL1, SYT10, SYT5, SYT6, TAAR1, TAF1C, TAF9B, TAGLN2,
TAL2, TALDO1, TANC2, TAPBPL, TAPT1, TARP, TAS1R1, TAX1BP1, TBC1D13, TBC1D15, TBC1D23, TBCA, TBPL1, TBR1, TBX19, TCEA2, TCEA3, TCEAL4, TCEAL6, TCEAL9, TCERG1L, TCF25, TCN2, TDO2, TDRP,
TEAD1, TEDC2, TENT2, TERB2, TET1, TFCP2, TFCP2L1, TFF3, TG, TGFBR2, TGM5, THAP5, THBS4, THRAP3, THYN1, TIFA, TIGD3, TIMCC, TIMM10, TIMM10B, TIMM50, TINAG, TIPRL, TKT, TLE4,
TLE5, TLR9, TLX3, TM2D3, TM4SF18, TM4SF5, TMBIM1, TMBIM4, TMBIM6, TMC5, TMED4, TMED9, TMEM101, TMEM106C, TMEM126A, TMEM132C, TMEM135, TMEM141, TMEM144, TMEM147, TMEM14B, TMEM14C, TMEM156, TMEM164, TMEM167A,
TMEM168, TMEM192, TMEM203, TMEM209, TMEM212, TMEM215, TMEM216, TMEM218, TMEM225, TMEM230, TMEM256, TMEM258, TMEM266, TMEM33, TMEM35B, TMEM37, TMEM38B, TMEM41B, TMEM52B, TMEM54, TMEM60, TMEM63A, TMEM69, TMEM74, TMEM9,
TMEM98, TMEM9B, TMIGD1, TMOD3, TMPPE, TMSB4X, TMUB2, TNFRSF1A, TNFSF18, TNNC2, TNNI2, TNPO1, TOGARAM2, TOM1, TOM1L2, TOMM20, TOMM22, TOMM7, TOP1MT, TOR1A, TP53AIP1, TP53I13, TP53INP2, TPH2, TPM2,
TPMT, TPO, TPT1, TRA2A, TRAF3IP2, TRAP1, TRAPPC1, TRAPPC10, TRAPPC11, TREM1, TREML2, TRIB2, TRIM72, TRIP10, TRIP11, TRIQK, TRIR, TRMT2A, TRNT1, TRO, TROAP, TRPM1, TRPM5, TRPM6, TRPM7,
TSC22D3, TSEN34, TSFM, TSNAXIP1, TSPAN1, TSPAN14, TSPAN18, TSPAN32, TSPAN5, TSPAN9, TSPEAR, TTBK1, TTC12, TTC19, TTC7A, TTLL6, TUBG2, TUBGCP6, TUSC3, TVP23A, TXNL4A, TYW3, U2AF1L4, UBA2, UBA3,
UBA5, UBE2D3, UBE2J2, UBE2R2, UBE3B, UBL5, UBR5, UBR7, UCHL5, UCK1, UCN, UCN3, UCP3, UGDH, UGGT1, UGP2, ULK3, UNC93A, UPF1, UQCC1, UQCR10, UQCRB, UQCRC1, UQCRFS1, UQCRQ,
URI1, USF2, USH1G, USP15, USP19, USP20, USP3, USP36, USP39, USP44, USP54, USP8, UTS2, UTS2B, UVRAG, VAMP5, VASP, VAV1, VAV3, VDAC2, VIM, VIPR2, VPS26C, VPS35, VPS52,
VPS54, VPS8, VSTM2L, VWA2, WAPL, WDR25, WDR33, WDR46, WDR49, WDR59, WDR74, WDR82, WDR83OS, WDR88, WEE2, WFDC1, WFDC8, WNT3A, WNT7B, WRNIP1, XAF1, XK, XKRX, XRCC6, XRN2,
XRRA1, YAF2, YBX1, YBX3, YIPF5, YKT6, YME1L1, YPEL4, YWHAZ, ZAR1L, ZBED11, ZBTB35, ZCCHC17, ZCRB1, ZDHHC20, ZEB2, ZER1, ZFAND5, ZFHX4, ZFP62, ZFR2, ZFX, ZGRF1, ZIC3, ZMAT1,
ZMAT4, ZNF140, ZNF146, ZNF185, ZNF22, ZNF254, ZNF280A, ZNF280D, ZNF296, ZNF3, ZNF429, ZNF454, ZNF474, ZNF493, ZNF506, ZNF528, ZNF541, ZNF544, ZNF558, ZNF561, ZNF589, ZNF660, ZNF664, ZNF668, ZNF683,
ZNF695, ZNF706, ZNF714, ZNF740, ZNF761, ZNF80, ZNF831, ZNF880, ZNHIT3, ZP2, ZSCAN18, ZSCAN20, ZSWIM9, ZZZ3
